Organism: Mus musculus
Source: miEAA, miRTarBase mature

microRNAs (1):
mmu-miR-297a-5p

microRNA set: Rabep1
